Disease: type 1 diabetes mellitus 7
Species: Xenopus tropicalis
Database: Alliance of Genome Resources disease annotations
Description: A type 1 diabetes mellitus that has material basis in mutation of the locus at chromosome 2q31.
Identifier: DOID:0110746
Synonyms: IDDM7; insulin-dependent diabetes mellitus 7; T1D7
Parent terms: is a type 1 diabetes mellitus
Evidence codes: IEA electronic annotation

Associated genes (1):
- neurod1 (neuronal differentiation 1): implicated via orthology, IEA based on Neurod1 (Mmu)
